# tRNA (adenine(9)-N1)-methyltransferase activity

Organism: Danio rerio
Source: Gene Ontology annotations
Aspect: molecular function
Evidence codes: IEA electronic annotation

Catalysis of the reaction: adenosine(9) in tRNA + S-adenosyl-L-methionine = H+ + N(1)-methyladenosine(9) in tRNA + S-adenosyl-L-homocysteine.

Genes annotated directly (1):
- trmt10c (tRNA methyltransferase 10C, mitochondrial RNase P subunit): enables, IEA

Identifier: GO:0160106
Synonyms: tRNA (adenine(9)-N(1))-methyltransferase activity; tRNA m(1)A(9)-methyltransferase; tRNA(m(1)G(9)/m(1)A(9))-methyltransferase
Parent terms: is a tRNA (adenine) methyltransferase activity
